Gene list: plasma membrane (part 1 of 2)
Species: Homo sapiens
Database: Harmonizome dataset GO Cellular Component Annotations 2015
Description: The membrane surrounding a cell that separates the cell from its external environment. It consists of a phospholipid bilayer and associated proteins. (Gene Ontology, GO_0005886)
Link: http://amigo.geneontology.org/amigo/term/GO:0005886
Set type: cellular component

Genes (3689):
LAMP5, ITGB3, STIM2, GPR156, DRD3, BICD2, NECAP1, RNF43, ITM2B, OR56A4, EPN1, IL1RAPL1, TRPM4, TTYH3, ERBB4, ADAM15, SLCO1B7, TMEM219, IFNGR1, VN1R5, ITSN1, ORC6, RRAS, SLC47A2, OR2H1,
ACTL6A, ENPP5, OR2T2, CDH11, OR10G9, UBA52, ITGA3, P2RY2, DGKH, RAB39A, SPRR2E, ZP2, NEDD4L, CLCN1, RTN4R, PTEN, C2CD4A, HYCC1, ICAM2, DDR2, CACNA1G, RYR1, B4GALNT1, PPP1R16B, KCNG4,
BAIAP2, GPR132, OR3A3, SLAMF6, KIT, GHSR, HLA-DRB4, AJUBA, PLCG2, PCDHGB4, FRS2, DYNC2H1, PCDHGA12, ATP8B4, EPS15, LPAR3, GNRHR, SCFD1, STXBP2, ADGRG4, NDRG1, ACIN1, BCORL1, SEMA4A, F11,
PKM, ADIPOR2, PRLR, LINGO1, PTGFR, SCN9A, DAPP1, CD177, GPR142, MRPL42, CATSPERD, OR2T1, APBA1, CYP2W1, TRPM7, TAS2R7, HSCB, CD34, GRIA1, EMP1, RAB11FIP2, EDAR, TAOK3, AGER, CATSPER2,
EPHB4, SERINC1, KATNB1, CDH24, OR8D4, RGMA, SLC12A2, RAB8B, SPPL2B, DAGLB, GNG3, GPR119, KIR2DL1, PDPN, LRIG2, OR5K1, ZAN, MFAP3, OR5AU1, FZD2, MAGI3, FAT2, ANXA1, BAG4, IL6R,
NF2, PAG1, ADGRL3, PLEC, IGF1, SCN2A, MARCHF1, SVIP, DIRAS2, BRCA1, ANGPT2, SLC10A1, GNAO1, PRKAR2B, MTMR1, PIP4K2B, AP2B1, PLAUR, RBSN, OR10C1, ADGRA1, ACHE, GNG4, GPR162, GRIN2C,
MYOF, DPP10, OR6F1, BMF, CD48, PKD2, CASR, KCNA3, ACVR1C, PTPN1, KCNG3, SEMA6B, S1PR2, GPR78, AQP9, ATP9B, IL1R1, F9, GP6, HCRTR2, NIPA2, OR52J3, DSG2, ANXA7, PTCHD1,
ANKS4B, COL13A1, GPHN, TGFB1, SPRR2G, CX3CL1, SEPTIN7, SLC39A8, OR2A12, KCNJ5, PTGIR, ADGRF5, NECTIN2, HMGCS1, LYPD1, TEK, ANO6, TRIM4, RHOBTB2, PRSS8, GABRA3, PRRT1, C5AR2, S100A9, VAPA,
LRRFIP1, TRAT1, S100A16, MTFR1, TAB2, OR2K2, TAS2R9, STXBP5L, ABCG2, SLCO3A1, KATNIP, RAPGEF6, CNGB1, CD5, ITGA7, TRPV3, NALCN, VCAM1, GLRA3, GP5, ICAM5, FREM2, JPT2, CLDN14, GCA,
MEP1B, PICK1, BFSP2, PRKCD, DYNLL2, ATP6AP2, CD274, CDC42SE2, CCDC78, ATP8A1, MDH2, KCNF1, SDC2, CT83, OR4K1, FLT4, EFNA4, TAAR1, OR10A6, SLC43A1, SCN8A, CTNNA1, PRKCI, LHCGR, FGR,
OR4P4, IFITM3, DRD4, HSP90B1, ATP1B2, CSNK2A1, AQP10, ITGB4, TNFSF18, OR2A25, CCKBR, GIPR, FRMPD1, SPRR1B, OR5M9, ANGPT1, RP2, ADGRL4, AOC1, DMD, OR6N2, STX11, TMEM97, USP6NL, GML,
F10, LAT2, GPR174, ACVR2A, GPER1, HFE, BEST2, SLC9A5, SLC29A2, LYNX1, THEM4, SLC26A3, ARFGAP2, KIR2DL2, TNK2, CACNA1I, ATP6V1G1, BCAR1, SHC2, GPSM1, SLC17A3, OR2L2, PIK3AP1, CACNG3, CDCP1,
CD36, UAP1, OR2M7, GOLPH3, OR1L4, GPRC6A, CD300A, SLA2, KIAA0319, RGS6, OR56B4, ADAM2, ZBTB33, CD81, CDC42BPB, MSR1, RPH3A, PCDH1, PRLHR, FCRL4, CHRM5, EHBP1, SYNC, OR51B5, OR9Q2,
PLAU, INPP5E, ARHGAP33, CD72, MRGPRX4, LILRB1, OR11H2, TNFSF13B, IL2RG, GABRB3, MRGPRX1, ENPEP, LPAR2, KCTD7, OR2W1, GRIK5, DGKE, DPP6, CCDC88A, SNAP91, B4GALT1, SLC13A5, PCDHGA4, HSD17B10, ORC1,
EVA1A, CHMP4A, OR52I2, TAS2R50, SV2A, FCGR3B, KLHL7, SMURF1, CD33, MYADM, SLC36A2, ITGAX, CD160, COL17A1, ROR1, HLA-DRB3, ACLY, RAB3C, SH3KBP1, PCDHGA8, SERPINA12, TAS2R16, RXFP1, MAPK10, PHEX,
PLCD4, RHOH, SLC6A12, KCNAB3, PALM2AKAP2, FLNA, CDC42, UNC5A, ITGAD, OR1F1, CD79A, CD79B, EPCAM, FFAR2, CNOT12, CLTB, JAML, STRAP, ITGA6, SLCO4A1, EPHA6, ADRB2, TNFRSF25, SMIM9, CD40,
IGLON5, FNDC5, OR4C15, TSPYL2, CRTC1, S1PR1, FASN, MMP2, RET, HSPG2, MAP4K5, CATSPERG, BTK, KCNAB1, MAGEA1, ST14, SLC14A1, FAM120A, CD28, CXCL16, CR1, AVPR1A, SLC34A3, NPTX1, CD2,
ABRA, VAV1, FCRL3, ARRB1, FLCN, RASGRP2, OR51A7, ATP1A1, CPM, TACR2, ACOX1, HBEGF, SUCLG1, OR8J3, LTB4R2, RYR2, SLC30A8, STK10, FOLR1, TFPI, ASIC2, GRIN1, SLC4A9, ZP3, NFASC,
IFITM10, LGR4, LY6G6F, TSPAN15, ERBB2, FEZ1, OR2T5, PAK1, MFSD2A, DSG3, PTGDR, TGFBR2, IL7R, OR4Q3, PTGER2, PARVA, OR2T6, ZDHHC20, CDV3, ARHGAP10, OR10AD1, ATP2B2, LYPD2, OR4C16, P2RY14,
GLRA2, SEMA4G, VIPR1, CDH1, TLR9, ALPI, SLC6A13, SIRPA, PLXNC1, RAB28, ANO5, GPR158, GRID2, MOG, OR5A1, SGMS2, SLC4A8, CCR5, FCAMR, OR1E2, CAPN2, OR8H3, OR2T29, GHR, CD80,
ZAP70, TIRAP, GABRQ, ATP5F1B, RAB35, CD163L1, KCNC1, STEAP2, HTR5A, PRMT7, NKAIN4, OR2B3, EHD1, YES1, ZNRF2, IL2RB, SERPINC1, OR5B17, PDE2A, LRRC52, YIPF3, DGKZ, KCNH1, OR10T2, SLC19A1,
TUB, CATSPER1, SYTL3, TAS2R46, CLEC7A, MPZL2, OR7D2, FXYD2, RYK, AGTRAP, KCNV2, TAS2R30, SNX9, OR11A1, ARVCF, MTM1, SLC12A4, S100A14, GPR17, UBQLN2, SLC23A1, ADGRG7, FRRS1L, GPR141, PCDH12,
CNNM3, OR5B3, SLCO4C1, KCNC3, GPR61, CALCRL, TRIB3, NEU1, OR4A5, OR4K13, TAPBPL, SLC2A6, SPRED3, USH1G, DKK1, ALPL, ITPR2, PIK3C2B, CAPN10, GNG12, ZYX, WASHC2C, ABCC1, LIPH, KCNJ14,
ADGRB1, ZHX2, SPRR2B, SPACA4, LRP2, FURIN, PON2, ERVFRD-1, RGS22, SSTR4, CTNS, ILDR1, LAT, OR5T1, OR13C3, UNC93A, RAB37, UCHL1, SLC22A5, SDCBP, ENTPD6, TRPV4, PTH2R, ITGA2B, CLDN20,
NLN, KNTC1, OR8D1, TRHR, HTR4, STX6, PTGER1, BLVRB, OR1K1, CNTN3, KCNS1, NOS1, MTUS1, ZNRF3, OR1I1, MYO6, FLNB, OR4M1, MRAP2, OR4K17, SHB, CLCA1, AGTR1, RECK, CXCR2,
KCNA5, ASPSCR1, ARRDC3, EPB41L1, SLC26A9, DGKA, GCG, RND1, TAS2R13, CSNK2B, PEAK1, TLCD1, HVCN1, GJA10, CFTR, MYOT, CAP1, PRKCG, MRGPRX2, DGKQ, MADD, OR5AS1, PCDHGA5, OR56A3, CYTH2,
ATP6V1G3, SLCO1B1, SLC13A4, HTR3A, SPPL2A, SLC6A6, OR5B12, IL22RA2, OR52M1, OR10K2, OSCAR, PMEPA1, TRIM69, TSPAN9, OR6C6, CHD1L, C6orf89, WNT7A, CHIC2, UBE2B, GNG7, KCNK17, TGFA, ADGRD1, SHC4,
BAG3, S1PR3, OR8B12, PLXNA1, NMBR, ADCY8, TAS2R4, PLXNA3, LYPD5, OR4K15, OR52N1, RHOJ, CACNA1B, HSPB1, CD164, C14orf180, NGFR, SLC6A3, LTK, GPR88, OR10K1, PLEKHA1, SLC4A4, TNFRSF14, STRA6,
ARHGEF39, OR9G1, INPP5J, TRPC6, DAPK1, CLDN16, RXFP4, TAS2R40, ITGAE, S1PR4, NECTIN3, GRIN2A, OXGR1, MCOLN3, RHOC, SIX2, ADAM11, PRSS41, FGFR1, SLC2A10, OR10H4, EPS15L1, CHP1, OR8B8, CPTP,
SLCO1A2, BCAM, TAC1, SLC71A1, GPR39, ITGAL, CRB2, VDAC1, CDC42EP5, HSD17B7, CLIC4, OR13A1, OPRK1, OR9K2, PRND, PCDHB9, AHNAK2, FLAD1, SLC19A3, OR2G6, MMP15, APBB1IP, OR10R2, GALR2, RAB5C,
KCNH7, ACKR3, RPH3AL, OR5V1, PSD4, KCNK1, ADORA2B, XCR1, OR10H5, PTPRO, OR5H14, NTSR1, PDS5A, MUC22, DBNL, CTSG, SLC6A18, CD207, TREM1, OR7D4, GPR65, NIPA1, ITGB5, ERMAP, CSDE1,
FXYD4, IFI30, LGSN, STUB1, NRCAM, KRT1, CD244, VLDLR, NRP1, OR4F15, PXN, TRPV1, RHOBTB1, ENDOU, PDIA6, CNKSR2, DCC, CD19, AMER3, PKD1, GUCY2C, TMEM59, PSKH1, SLC1A2, OR2B11,
MBD3L1, SLC6A20, OR10Z1, MARK3, MAGI1, SLC38A1, PCDHGC4, PIK3C2A, LRRC8B, PLA2G5, CMKLR1, CD180, SLC20A2, EFR3A, MAPT, OR52K2, MELK, ABCG8, HLA-DOA, LY6G6D, SLC5A6, P2RX1, PDCD1, OR4D1, C11orf24,
ALDH3B1, OR51Q1, KCNQ4, SLC22A12, FEN1, CDH9, TNFRSF1A, CAPNS1, FCGR2B, STEAP1, ITGB1, OR11H6, JPH2, HCAR1, CFAP418, CCDC70, SCNN1A, GRIK2, COL25A1, STAT2, RHCG, RGS18, DAB2IP, RASSF3, OSBPL7,
OR13C4, DYNC1LI1, PDE6G, OR11H1, OR8S1, OR2B6, KLF5, PRKAR2A, STXBP3, STOML3, RHAG, MCHR1, PCDHB7, RAP1B, GFRA1, GRIN2B, OR6T1, ATP1B1, DSC2, CYBRD1, NMUR1, PKN2, LRIG3, PRSS21, SCNN1B,
P2RY4, OR2M4, RELL2, TRPC3, RAC1, FAT1, OR12D3, ATP6V0A4, KLB, IL31RA, OR51G1, OR1L3, SLC34A2, EFNB2, OR2H2, PCDHGB1, CD163, NVL, PROCR, CADM2, NECAP2, CKAP4, STX19, GYPB, COPRS,
CACNG4, GNAT2, OCLN, IL18R1, OR5C1, F5, DOC2A, EFNA5, P2RY13, AKAP12, STING1, CYSLTR2, OR4S2, KLF9, OR2Z1, PSENEN, NKAIN3, OR2AG2, FNDC1, GRB2, PKDCC, DLG2, PCDHB13, OR51V1, CTNNAL1,
INPPL1, RAB13, GNAT1, ABCC3, IL16, FZD5, CDCA5, SLC20A1, CISH, SLC32A1, NFAM1, NECTIN1, OR1S2, PALM, GGT5, MALL, RIF1, PAK3, TAX1BP3, HDLBP, FLOT2, GJB2, ADGRB3, PCDH9, TIGIT,
GRM1, HLA-DQB1, IL1R2, GRIA3, ENPP4, CELSR3, SGCB, NUP35, CNNM1, TAS2R10, SRP72, MLC1, ZACN, SLC8A3, DLL1, MC1R, CLIC1, MGRN1, PODXL, EHMT1, TLR6, SYT7, PDXP, CD247, OR4X1,
PCSK9, RFFL, CCT3, FCRL1, GNA12, CRLF2, OR5I1, DLG4, MR1, OR10H1, CLTC, CD3G, PLPP4, SYTL2, CIP2A, AKAP10, PLIN4, CABP7, HRH2, MTNR1B, TRAF4, DIO2, ANXA3, PXK, ADRB1,
PCDH18, OR6S1, RAB3A, OR8G5, RGS5, FCHO1, BGN, IGSF5, CEACAM1, KCNQ5, NCR3LG1, ACE, SHANK2, NTM, LRATD2, OR1J2, NFKBIA, SLC6A15, MCHR2, APLP2, RPE65, CYSLTR1, HIC2, EPHA7, PLEKHN1,
OR4K2, ADAM28, TSPAN1, EZR, ABCA12, DXO, KIF14, CLCN2, ZP1, FSHR, MAGEE1, MAPKAP1, GPR83, SLC1A6, TMPRSS7, SYT2, KCNN3, CADM1, ANK2, SLC9A3, GPR37L1, TAS2R1, OR5T2, SOCS7, ROS1,
HM13, SLC3A1, PIEZO1, ACVR1B, RAB4B, REPS1, ADCY6, RAB23, TRPC1, TREML1, HTR1D, OR7C1, MSLN, SLC7A9, SPRY1, PARM1, STRN3, NBEA, ABCB5, HJV, FAT3, OR1C1, HTR1A, CD2AP, CD8B,
CD226, METAP2, GRM5, BAIAP2L1, SI, SCN4A, HDAC8, SCAMP5, FPR1, KIR3DL1, HTR2B, KCNJ4, CRHR2, RTN4, MARVELD1, OR7E24, ADCY3, TRPC4, CA9, CYTH1, TLR5, WNT2, MYO1C, EDNRA, RAPGEF3,
RUNDC3A, GPR55, INPP5B, OR4D10, GPR135, DMPK, SLC12A3, C1orf210, SIAH1, PTPRA, OR6C76, G3BP1, PAFAH1B2, SLC9A2, FGA, OR5D13, HAS1, CNFN, DSG4, CDC42EP1, SRGAP2, OR11G2, WNK2, BDKRB1, OR6A2,
TMPRSS2, DIS3L, HTR3C, OR13J1, SSPN, OR4M2, CD58, CHRM1, LY6G6C, FLOT1, ABCB6, WNT3A, GPR18, CLNS1A, DNAJC1, CD1E, PCDHGB3, MICALL2, F7, OR52D1, SGCD, DYSF, DLL4, SKAP1, RPTN,
STYK1, OR2T10, SCEL, TMEM50B, EPHA1, OR5H6, C2CD5, ARHGAP17, SELP, EMP2, NOTCH3, EXOC1, LIMA1, KCND1, OR1L1, SLC17A5, FFAR1, TNFRSF10A, IFNAR2, SLC28A1, PCDHGA1, TREML2, SLC22A6, SLC44A2, FZD4,
OR51B2, LPAR6, ADGRE5, PDCD10, WDR6, NTSR2, ANK3, RALGPS1, OR51E2, UBAP1, LYPD8, OR51T1, SLC35G1, KIR2DS1, ROCK2, PARD6G, RAPGEF4, TSC1, LRRN3, CCR3, MCF2L, SIPA1, RGS19, PATJ, FCGR2C,
VIPR2, GLP1R, SLC2A9, PTPN2, OR6B3, ISLR2, ITGAV, SLC39A4, PYGL, CDON, GPR151, RAB2B, SLC12A5, GUCA1A, PPP1R13B, CLECL1, OR6M1, LSR, RALB, WBP4, KCNA10, SLC23A2, PI4KB, OR10H2, TRPM2,
PLXNA4, CIB2, OR2T34, CEACAM7, THBD, KCNK18, MAGT1, TAB3, IGF2, DIO3, RGS7BP, GPRC5B, STXBP1, RGS10, EPHA10, SLC22A8, KLRC1, PDPK1, SYT10, FGFBP1, CDC50B, ANO1, CHRNB2, CXCR5, ACVR2B,
TACR1, FCGR2A, AKAP5, OR10H3, KCNH5, CERCAM, PCYOX1, TLN2, GNA11, SULF1, SGCA, INPP5A, MAST2, FXYD1, MFAP3L, TMEM102, ROR2, EPHB6, KCNJ12, MRC1, COL6A1, UBL3, EPB41L3, TAS2R14, GABRA5,
ANKRD20A1, SIRPG, TLR7, FGF10, OR6N1, NCR2, CADM3, DHH, GRM3, MICAL3, RASD1, SMAP1, SLC39A3, GLIPR1, OR8K5, OR52L1, OR52E4, LAMP1, EIF5, ASPH, FZD7, TAS2R19, CSF2RB, TEX101, XPR1,
ACKR4, MRGPRF, BMPR1B, CACNG2, PNN, RIPK3, CLIC6, SGCE, SLC19A2, JMY, STX3, NEGR1, MADCAM1, OR6C70, CDH18, C15orf62, OR2T12, CD151, MYD88, AKAP19, SLC26A1, LRRC55, OR5L1, HYAL2, PCDH15,
OR5H15, KCNK3, FCAR, GAREM1, ADCY1, CD84, OR6C75, OR4D5, RAB14, IGSF9, OR14C36, KCNG2, OR56A5, OR10A7, TSG101, SIRPB1, SNCG, RAB10, BTBD17, ITGA4, CHP2, CNTN4, ANXA13, PLPP2, CCDC62,
OR2AG1, TMEM204, ANO3, RTP1, AQP5, MC5R, TRAK2, DSG1, PRKCZ, STX1A, ADAP1, SLC2A2, SLC3A2, RHOV, CBLB, NHERF2, PTPRR, ADORA3, OR2F2, PLD2, SPHK1, RAB40AL, MESD, SNTA1, OR4C13,
CRYL1, RHEB, DBN1, BOC, RAB39B, CAMK2B, PRKD2, RTKN2, RASGRF1, SLC16A10, HLA-DPB1, VAMP7, DGKD, CDC42SE1, PKP1, LOC101060321, CNTN2, ATP4B, OR6K2, PPP3R1, DPP3, SLC39A1, ACSL6, SYTL4, ADCY4,
GNG8, BSG, KCNMB1, CDH12, PRNP, ITPRID2, SLC41A1, GRPR, OR2A5, SHH, ENAH, SYT11, MPHOSPH8, OR4C3, TTF1, OR1D2, GABRR3, GOT2, OR6C74, RNF144A, SLC6A5, OR8I2, SLC26A2, EPS8L2, RGS11,
S1PR5, ACP3, ADGRD2, HCFC2, FCGR1A, SSTR5, ATP8B1, OPRD1, HLA-DRA, NRG4, CAMK2A, IL3RA, PIP5K1A, SHROOM2, GNAT3, PTPRU, BMPR1A, ADRM1, SSTR3, TACR3, ANO9, MAP1B, GLRB, OR2AP1, CD63,
OR7G2, SMAD3, KCNJ6, SNAP47, SLC10A6, CLDN18, CORIN, CDH6, UTS2R, ASIC3, TMPRSS11B, KARS1, ABCA1, UBB, CD300LF, DPP4, SLC12A7, TM4SF20, KCNK10, IQGAP1, ANO4, ZDHHC5, PCDH11X, TRAF7, LEPR,
ARHGEF25, VAMP8, CTLA4, PAK2, ATRN, OR10A5, GNGT2, ARF6, SLC5A11, ADGRL2, CLDN17, INO80B, CACNA2D2, GGT1, XKRX, OR2A2, CA4, ABCC6, TLR4, P2RY1, OPRM1, LYVE1, AFAP1L1, OAS3, OR1A1,
MGAM, NKAIN2, CHMP2B, GJC1, NRN1, CAMK1G, GLRA1, LCP1, CD83, RAP2B, NUCB2, OR51L1, OR10A4, SLC6A11, TCAF1, HSP90AA1, HTR7, KCNIP4, OR8U1, NRSN2, ATP6V1B2, PTPRE, PARD6B, SEMA4D, ARFIP2,
NHERF1, ATRAID, TAS2R41, OR2J2, OR6B2, DRP2, PDGFC, CCR2, NPBWR2, CNTN5, CA2, BTN3A2, COQ8B, SNTB1, CALCR, TLN1, KREMEN2, DLG5, STEAP4, ADGRF1, TMEM8B, DIO1, CASP10, SDF4, AVPR1B,
VEPH1, HINT1, RHBG, IL10RB, RGS13, TMEM47, FZD1, ABCA8, ATXN10, SLC13A2, XPNPEP2, PLEKHA2, MUC21, DYTN, EFNA3, SLC2A8, LILRA1, ERAS, DTNA, ITGB6, PCDHGA6, ICAM1, OR13C9, FFAR4, PCDHGC3,
STAG2, SCNN1D, OR9I1, EPHA3, SGCZ, AQP2, DRD1, TNFSF9, SV2B, CAV1, PLPP1, GPR62, TLCD3A, FAS, LY6K, DDX23, OR5K3, SPG11, NRN1L, CDH4, FLVCR2, SPRN, KCNK2, ABCA3, CDH8,
FGFR2, MAP3K12, OR51S1, ENO2, UBE2D3, HRH3, GPR84, CLEC2A, BEST1, ADGRG5, RGS8, TBC1D10A, RDX, CAPNS2, KCNH2, GYPC, SCN7A, ABCG5, PLSCR3, RASGRP1, HRAS, GPR63, GABRA2, SLC22A11, ACSL1,
PLIN2, MAP3K7, CYBB, TRDN, OR4D6, RGS7, MRGPRG, CAPN3, TMPRSS6, OR2W5, OR6C4, MCTS1, VAV2, KCNA1, ZP4, OR8H2, RAET1G, PPFIBP1, RELL1, PARVB, CACNA1C, XPO6, PKP4, OR52A1, RAPH1,
FMN2, DSC3, RAC3, NPFFR1, PACSIN3, PLXNB3, KCNH3, SLC44A3, ELMO1, RRAD, LRRC38, ABCC2, OR4D9, S100A12, SLC9A6, SEPHS1, SLC39A14, SLC7A5, RAPSN, GP9, ART1, OR6V1, KIR2DL3, SLC61A1, OR5P2,
CD4, PLXND1, CABP1, TNFRSF10B, APP, OR10V1, OR2D3, COL26A1, CD200, ULBP3, GRM4, KLRD1, EPB41L2, PRKAR1A, RHOG, OLR1, OR1J1, OR6C3, FCER1G, JADE1, GABRR1, SIGLEC14, TMEM88, OR8B3, OR52K1,
OR2W3, RASGRP3, ERVW-1, MGST2, AZGP1, CLIP3, ABCC9, MVB12B, OR5M11, SLC28A3, TMED1, EWSR1, CLDN9, DUSP15, PJA2, ANTXR2, BST2, ATP6V1C1, MPL, DGKB, STX2, PPP1R16A, CD8A, OXTR, PCDHB16,
GPR26, TYROBP, OPALIN, SRR, OR5F1, OR52N2, GOPC, FZD3, ATP1A2, CCR1, MME, FCRL5, HOMER3, PCDHB8, LRP1, ARPC2, RGS14, COLEC12, CCN5, KRT19, OR6C2, NIBAN2, OR1Q1, ESD, OR4K5,
SCN3B, GABRA1, SLC7A3, DSCAML1, ASIC1, VASN, HYLS1, SRC, RHEX, FZD9, CDIPT, SYT9, ATP10B, GABRA6, CAD, EBAG9, TAS1R2, FLT1, ECSCR, VMP1, DRD5, NKAIN1, ATP2B1, FCGRT, OPRL1,
OR6Q1, BTN3A3, SPIRE2, IRAK2, KCNE1, CXCR4, OR2V2, ENTPD1, ST6GALNAC6, TBC1D3H, ADSS2, INSR, LRPAP1, NFX1, TES, RGS2, GABBR1, GABRR2, OR8U9, GRIA2, GPR85, PHKB, PCDHB1, SYT5, CERK,
DNM1, SLC7A1, MCOLN1, CCKAR, ADGRG6, GRK5, ABCC10, UPK3B, CARD11, TLR2, CD93, ADA, ABCG4, ATP8B3, CD74, KRIT1, CEACAM8, WASHC2A, HSD17B8, ABCB1, SCARF1, OR5K4, OR10G7, ATP6V1A, SDC4,
HCN2, TMEM198, PRMT8, SLC7A10, ADD1, OR8G1, CDHR1, VN1R1, RALA, HCAR2, SNF8, FNIP2, ABTB1, CFB, SWAP70, PPP4C, PRX, SLC16A8, CTNNB1, CD200R1, PIK3CG, SCN5A, RAB22A, RAB5B, SOS1
